# Inflammatory disease of cervix, vagina, and vulva

Organism: Homo sapiens
Source: Enrichr library PheWeb 2019
Set type: genes mapped to variants associated with a trait
Resource: http://pheweb.sph.umich.edu/

Genes (21):
ZNF141 RPP25 ETV1 BDH1 AL050303.1 KCNQ5 RAP1GAP PTPRR ZFHX4 JAKMIP1 ZNF320 RP11-257K9.8 LEKR1 SHROOM3 SYNPR TBC1D4 IL12B FNDC3B KCNH5 NHSL2 FGF14
